microRNA set: positive regulation of calcium ion transport into cytosol
Species: Mus musculus
Database: miEAA, miRPathDB GO Biological process mature

microRNAs (1):
- mmu-miR-16-5p
